zinc II ion transport (GO:0006829)
Caenorhabditis elegans, WormEnrichr library GO Biological Process 2018

Set type: genes annotated to a Gene Ontology biological process

Genes (14):
ttm-1, zipt-11, zipt-2.4, cdf-2, zipt-3, zipt-13, zipt-7.2, zipt-7.1, zipt-2.3, zipt-1, zipt-17, zipt-2.1, zipt-2.2, cdf-1
